# negative regulation of epithelial cell proliferation involved in lung morphogenesis

Organism: Sus scrofa
Source: Gene Ontology annotations
Aspect: biological process
Evidence codes: IEA electronic annotation

Any process that stops, prevents or reduces the frequency, rate or extent of epithelial cell proliferation involved in lung morphogenesis.

Genes annotated directly (1):
- NFIB (nuclear factor I B): involved in, IEA

Identifier: GO:2000795
Parent terms: is a negative regulation of epithelial cell proliferation; is a regulation of epithelial cell proliferation involved in lung morphogenesis
Regulates: negatively regulates epithelial cell proliferation involved in lung morphogenesis
